GO term: stress-induced premature senescence
Species: Rattus norvegicus
Database: Gene Ontology annotations
Description: A cellular senescence process associated with the dismantling of a cell as a response to environmental factors such as hydrogen peroxide or X-rays.
Identifier: GO:0090400
Synonyms: SIPS
Parent terms: is a cellular senescence
Child terms with annotated genes: oxidative stress-induced premature senescence (4)
Aspect: biological process
Evidence codes: IEA electronic annotation; ISO sequence orthology

Genes annotated directly (3):
- Sirt1 (sirtuin 1): involved in, ISO
- Mapk14 (mitogen activated protein kinase 14): involved in, ISO
- Mapkapk5 (MAPK activated protein kinase 5): involved in, IEA; ISO

Further genes annotated to more specific terms (4):
- Bmal1 (basic helix-loop-helix ARNT like 1)
- Pla2r1 (phospholipase A2 receptor 1)
- Tp53 (tumor protein p53)
- Wnt16 (Wnt family member 16)
